Organism: Homo sapiens
Source: Harmonizome dataset Tabula Sapiens Gene-Cell Associations
Set type: cell type
Association: gene-cell type associations by differential expression of gene across cell types
Measurement: gene expression by RNA-seq

Genes (100):
IL4R, BACH2, CD72, ZCCHC18, CD79B, CD37, SNX22, COL19A1, STAG3, TREML2, ICOSLG, HVCN1, TAPT1, CD79A, FCER2, CYB561A3, LTB, BCL11A, ZNF439, SPIB, AFF3, HLA-DOB, ORAI2, PAX5, BTLA,
LIMD2, GNG7, ZNF318, CD22, CIITA, CDCA7L, TXNIP, CLEC2D, TMEM156, RCSD1, TNFRSF13C, HHEX, STX7, RALGPS2, ZNF92, CD52, BCL7A, IRF8, SP140L, ITPR1, VPREB3, GAPT, ABCB4, ZCCHC7, FCMR,
POU2F2, HLA-DMB, DGKD, E2F5, NEIL1, SLC9A7, BANK1, TLE1, PRKCB, CLEC17A, QRSL1, STRBP, TP53INP1, ANKRD44, TRAF5, RAB37, ADAM19, ZNF669, CRIP3, MDM4, ADAM28, PCDH9, KHDRBS2, PARP15, RNGTT,
HLA-DRA, SLC6A16, TBC1D10C, RBM38, HLA-DPA1, BTK, TSC22D3, CD200, PHACTR1, SELL, KCNG1, MICAL3, GSAP, RASGRP2, APOBEC3F, SCN3A, CD74, LYL1, HLA-DQA1, SP110, UCP2, PLEKHA2, CD40, TMEM243, KLF2

Gene list: Blood-naive b cell
naive b cell from blood associated with CL_0000788 (Tabula Sapiens)
